Organism: Homo sapiens
Source: ChEA3 tissue library, pancreas
Content: genes co-expressed with the factor in samples of this tissue

Co-expressed genes (300):
APOBEC4, RPL7L1P10, RP11-397J20.1, MTND6P25, ZNF473, ERICH6, CTC-559E9.13, RP11-18B3.2, MTND5P30, AL355480.3, ASMT, APOC4, TRIM39, CTD-2568A17.1, MTND5P35, SEPTIN14P19, RP11-613M10.8, TMPRSS7, RTP1, MAK, FFAR3, CTC-559E9.12, LRTM1, RP11-863K10.4, SLCO6A1,
SEPTIN14P4, CLCN3P1, FRG1FP, RP11-453N18.1, FAM180B, PPM1D, RP11-235P11.1, ZNF614, RP11-111F5.6, RP11-366M4.11, RP11-848P1.9, POLR3F, CTD-3236F5.1, MGAT4EP, ZNF415, KRT18P15, HNRNPA1P72, ADAM5, WDSUB1, SCN2A, AC006153.3, ZNF230, RP11-490K7.4, EXO5, ANP32BP2,
RP11-29H23.6, CTD-3105H18.18, SUMO1P4, RPL7P19, MTND5P19, CTC-412M14.5, RP11-447H19.1, AC138517.4, IGLL3P, RP11-114G11.3, H4C1, IL12RB2, RFPL3S, GABRR1, ATP8A2P3, CTC-287O8.1, MTERF1, SYCP2L, RPF2P1, ZNF564, ERICH6B, RSPH4A, ZNF209P, RP11-72B4.2, HSPD1P10,
EEF1A1P2, SP4, AZI2, MDH1B, AC073072.1, TATDN1P1, MYL12BP1, GPR42, RP3-354N19.3, RP11-290L7.5, AP000925.2, HSPA8P15, TXNP6, BNIP3P40, TDRD3, ZNF699, CDKN2D, SUB1P2, LRRC55, PPP3CC, HMGB1P14, ACTBP8, RP5-1155K23.4, RP11-123C21.1, RP11-483E23.3,
PCDHGB9P, AC010150.1, SCGB1D5P, ARL4A, RP11-19P22.6, PGPEP1L, PPIHP1, RPL30P13, PLSCR2, ANGPTL5, RP11-34P1.1, CXADRP3, TMT1AP1, BRWD1P2, TASP1, AC002543.2, ARGFXP2, OR51G1, TRMO, CLCA3P, BPIFB9P, ACTG1P17, MYL1, SPANXN1, IGBP1P4,
KRTAP19-9P, CHRNA1, ACTR3BP4, ASZ1, AC068287.1, USP9YP26, OR13I1P, RP11-324H7.1, FAM209A, TNFRSF13B, OR10R3P, RP1-276J11.3, RP11-222O23.1, METTL21C, HNRNPA1P19, UBE3AP2, VN2R3P, OR5BS1, PABPC1P7, RP1-228P16.7, RP11-467I20.5, RP11-306K13.1, ART1, SLC9B1P2, AC066692.3,
RP11-449I17.9, TAF9BP1, GAPDHP42, IGLVIVOR22-2, POTEB2, RP11-571I18.2, RP11-143H17.1, YBX1P7, RP11-39E3.5, CTC-281M20.3, RP11-266I3.8, BNIP3P32, NIFKP1, XXBAC-B476C20.10, AF238380.8, CTF2P, OR2U1P, CHRFAM7A, XBP1P1, IGHVII-74-1, RP11-515C16.1, FRG1KP, RP11-646J21.7, SHLD2P3, RP4-560B9.6,
AC009518.2, RP13-539F13.2, RP11-644F5.17, DBIL5P2, RP11-822E23.3, CTA-242H14.1, GAPDHP45, BOLA3P4, POC1B-GALNT4, SETP10, RP11-344N17.9, RPL32P9, CST8, AC010878.3, OR1P1, OR9R1P, ARL2BPP10, AC009518.3, XXBAC-BPG34I8.3, SLC9B1P4, RLF, OR4A16, RP11-758G22.2, NT5CP1, NDUFAF4P1,
HMGB1P32, RP4-799G3.2, RP11-1006G14.5, DEFB105A, OR4C12, NUTF2P4, RP4-562J12.1, OR56A7P, RP11-467H10.1, RARRES2P11, MTCO1P4, MTND4P7, SLC9B1P3, LRRC72, OR9N1P, ZNF773, NMD3P2, RP11-390P2.2, POU5F1P5, CTBP2P1, RPL21P54, RPL21P3, FRG2HP, MARK2P15, RPL22P19,
MMP27, RP11-670E13.3, MTND5P7, RP11-9M16.3, LA16C-306E5.1, HMGB3P20, RP11-137P24.5, RP11-526I8.2, PNMA6A, RP11-162A12.3, OR1K1, MGAT4D, AC108039.3, RP11-423E7.1, SPATA31C2, OR4C50P, CRYGC, HNRNPA1P11, TARDBPP1, RP11-488L18.6, SPANXD, RP11-378J18.6, MEMO1P1, NDUFAF4P4, RP11-72K17.2,
AC005730.2, RPS3AP33, FDPSP3, RP11-331H13.1, RP11-126M14.1, TMPOP1, RPL23AP63, RP11-686D22.6, RP11-96K14.1, AC243756.1, AC055876.1, AC008914.1, RP11-597G23.1, CEP164P1, OR51C4P, IFIT6P, MTCO3P9, RP11-1109M24.7, CTD-2522E6.4, RP3-415N12.1, ATP5MKP1, RP11-370B6.1, RP4-631H13.4, RP11-637O19.3, ZNF623,
ANKRD61, RP11-407P15.1, AC019206.1, SPINK6, RP11-606M12.1, RP11-578F21.6, RSPH14, RP11-753C18.8, RP11-351I24.3, ANO4, CAB39P1, RP11-119H12.3, SLC10A1, HTR4, ETNPPL, UBBP2, UBA52P5, AP000350.6, RPL21P44, FBP2, HMGB3P11, CCR9, RP11-561O4.1, CTBP2P2, CBX5P1

Transcription factor: ZNF211 (zinc finger protein 211)
